t-circle formation
Bos taurus, Gene Ontology annotations

A telomere maintenance process that results in the formation of a telomeric circle, or t-circle. A t-circle is an extrachromosomal duplex or single-stranded circular DNA molecule composed of t-arrays. T-circles are involved in the control of telomere length via alternative-lengthening of telomeres (ALT) pathway and telomere rapid deletion (TRD).

Identifier: GO:0090656
Synonyms: telomeric circle formation
Parent terms: is a formation of extrachromosomal circular DNA; part of telomere maintenance via telomere trimming
Aspect: biological process
Evidence codes: IBA biological aspect of ancestor; IEA electronic annotation

Genes annotated directly (1):
- XRCC3 (X-ray repair cross complementing 3): involved in, IBA

Genes annotated directly: involved in, IEA (4):
ERCC1, NBN, SLX1A, SLX4
